# ferric-chelate reductase activity

Organism: Dictyostelium discoideum
Source: Gene Ontology annotations
Aspect: molecular function
Evidence codes: IDA direct assay

Catalysis of the reaction: 2 Fe3+-chelate + electron donor = 2 Fe2+-chelate + electron acceptor.

Genes annotated directly (1):
- DDB_G0270284 (DOMON domain-containing protein): enables, IDA PMID:35550931

Identifier: GO:0000293
Synonyms: ferric chelate reductase activity; iron chelate reductase activity
Parent terms: is a ferric iron reductase activity
